# hypermetropia

Organism: Homo sapiens
Source: Harmonizome dataset HPO Gene-Disease Associations
Set type: phenotype
Association: gene-phenotype associations by mapping disease genes to disease phenotypes
Measurement: association by data aggregation

Genes (73):
ADAMTSL4, B3GAT3, BAZ1B, BEST1, CDH23, CHMP1A, CIB2, CLDN16, CLIP2, CLRN1, CRB1, CTCF, ELN, ERCC6, ERCC8, FAM111A, FBN1, FGD1, FGF3, FKTN, FOXL2, GABRD, GJA1, GTF2I, GTF2IRD1,
HARS1, IFT122, IFT43, KANSL1, KCNAB2, KDM5C, KERA, LCA5, LIMK1, LTBP2, MBD5, MFRP, MITF, MT-TS2, MYO7A, NBAS, NDN, NMNAT1, NOG, NSD1, PCDH15, PCNT, PCYT1A, PIEZO2, PIGT,
POMT2, PQBP1, PRDM16, RAD50, RAI1, RFC2, RMRP, RPGRIP1, SKI, SLC6A8, SMAD4, SNRPN, SOBP, SRCAP, TBL2, TMEM98, TRPV4, TULP1, TYR, USH1C, USH1G, WDR19, WDR35

Link: http://compbio.charite.de/hpoweb/showterm?id=HP:0000540
